Organism: Homo sapiens
Source: Harmonizome dataset Pathway Commons Protein-Protein Interactions
Set type: interacting protein
Association: protein-protein associations from low-throughput or high-throughput protein-protein interaction data
Measurement: association by data aggregation

Genes (647):
ABI1, ABI2, ABI3, ABL1, ABL2, ABLIM1, ABLIM3, ACTC1, ACTG1, ACTG2, ACTN1, ACTN4, ACTR2, ACTR3, ADAP1, AGER, AGO1, AGO2, AKT1, AKT2, AKT3, ANXA2, ANXA6, AP2A1, AP2A2,
AP2B1, AP2M1, AP2S1, APC, ARAP1, ARAP3, ARF6, ARHGAP12, ARHGAP20, ARHGEF4, ARPC1A, ARPC2, ARPC3, ARPC4, ARPC5, ASAP1, ASAP2, ASAP3, ATAD3A, ATP5F1A, ATP6V1E1, AXL, B2M, BAIAP2, BCAR1,
BCLAF1, BCR, BDNF, BIN1, BLK, BLNK, BRK1, BTC, BTK, CAD, CAMK2D, CAPZB, CASS4, CAV1, CBL, CBLB, CBR1, CCM2L, CD19, CD247, CD28, CD2AP, CD3G, CD59, CD79A,
CD79B, CD80, CD86, CDC37, CDC42, CEP43, CFL1, CFL2, CHMP3, CNTRL, CORO1B, CORO1C, CPSF6, CREB1, CRK, CRKL, CSF1R, CSK, CSRP1, CTTN, CUX1, CXCR1, CXCR2, CYFIP2, CYTH1,
CYTH2, CYTH3, DAPK3, DAPP1, DBN1, DDX39B, DDX5, DDX6, DHX9, DIAPH1, DLD, DLST, DNAJA2, DNM1, DNM2, DNM3, DOCK4, DOCK5, DOK1, DST, DUT, DYNLL1, EDC4, EEF1A1, EEF1G,
EEF2, EFNA1, EGF, EGFR, EIF4A1, EIF4A3, ELMO2, ELP1, EPHA2, EPO, EPOR, EPPK1, EPS15, EPS15L1, EPS8, EPS8L1, EPS8L2, ERBB2, ERBB3, ERBB4, EREG, ERRFI1, ESR1, FAU, FCER1A,
FCER1G, FCGR1A, FCGR2A, FCGR3A, FGD6, FGF1, FGF10, FGF16, FGF17, FGF18, FGF19, FGF2, FGF20, FGF22, FGF23, FGF3, FGF4, FGF5, FGF6, FGF7, FGF8, FGF9, FGFR1, FGFR1OP2, FGFR2,
FGFR3, FGFR4, FGR, FLII, FLNA, FLNB, FLT4, FRS2, FSCN1, FYN, GAB1, GAB2, GAREM1, GAREM2, GIT1, GMFB, GNB1, GNB2, GNB3, GNB4, GNB5, GNG10, GNG11, GNG12, GNG13,
GNG2, GNG3, GNG4, GNG5, GNG7, GNG8, GNGT1, GNGT2, GRAP, GRAP2, GRB2, GRWD1, GSN, GSTM1, GSTM3, GSTP1, H2AC19, H2BC9, H3C2, H4C6, HACD3, HADHB, HBEGF, HCK, HDLBP,
HGS, HLA-E, HNRNPA1, HNRNPA2B1, HNRNPF, HNRNPH1, HNRNPH2, HNRNPK, HNRNPU, HRAS, HSP90AA1, HSP90AB1, HSPA1L, HSPA5, HSPA8, HSPB1, HSPD1, HTRA1, HUNK, IFNAR1, IGF2BP1, IGHD, IGHE, IGHG1, IGHG2,
IGHG3, IGHG4, IGHM, IGKC, IGKV1-5, IGKV4-1, IGLC1, IGLC2, IGLC3, IGLC6, IKZF3, IL10, IL10RA, IL10RB, IL11, IL11RA, IL12RB1, IL12RB2, IL13, IL13RA1, IL13RA2, IL15, IL15RA, IL17A, IL17F,
IL18, IL1A, IL2, IL20RA, IL21, IL23A, IL2RA, IL2RB, IL2RG, IL3RA, IL4, IL4R, IL5, IL5RA, IL6, IL6R, IL6ST, IL7, IL9, ILF3, IMPDH2, INPPL1, IPO7, IQGAP1, IRS1,
IRS2, IRS4, ITK, ITPR1, ITPR2, ITPR3, ITSN1, ITSN2, JAK1, JAK2, JAK3, KDR, KHDRBS1, KIRREL1, KIT, KITLG, KL, KLB, KLRC2, KLRD1, KLRK1, KRAS, KRT17, KRT18, KRT7,
KRT8, LAT, LAT2, LCK, LCP2, LIMA1, LMNA, LMO4, LMO7, LRRFIP1, LRRFIP2, LRRK1, LUC7L2, LUZP1, LYN, MAP2K1, MAP2K2, MAP4K3, MAP4K5, MAPK1, MAPK3, MATR3, MET, MPRIP, MRAS,
MS4A2, MTOR, MUC1, MUC20, MYCBP, MYH10, MYH14, MYH9, MYL12A, MYL6, MYO18A, MYO1A, MYO1B, MYO1C, MYO1D, MYO3B, MYO6, NCK1, NCK2, NCKAP1, NEB, NEXN, NF2, NGF, NHERF1,
NHERF2, NISCH, NONO, NOSTRIN, NPM1, NRAS, NRF1, NRG1, NRG2, NRG3, NRG4, NTF3, NTF4, NTRK1, NTRK2, NTRK3, NUCLEOLIN, ODR4, PABPC1, PACSIN1, PACSIN3, PAK1, PAK2, PAWR, PCMT1,
PDCD6, PDGFA, PDGFB, PDGFRA, PDGFRB, PDLIM7, PDPK1, PELP1, PHGDH, PIK3AP1, PIK3C2B, PIK3CA, PIK3CB, PIK3CD, PIK3CG, PIK3R1, PIK3R2, PIK3R3, PIK3R5, PIK3R6, PIP5K1A, PIP5K1B, PIP5K1C, PKM, PLCG1,
PLCG2, PLD1, PLD2, PLEC, PLS3, PPIA, PPM1B, PPP1CA, PPP1CB, PPP1CC, PPP1R12A, PPP1R9B, PPP3CA, PPP5C, PPP6R3, PRDX1, PRKCA, PRKCB, PRKCD, PRKCE, PRKCG, PRKCH, PRKCI, PRKCQ, PRKCZ,
PRKD1, PRKD2, PRKD3, PRKDC, PRMT5, PSTPIP2, PTBP1, PTEN, PTPN11, PTPN12, PTPN18, PTPN2, PTPN6, PTPRJ, RAB11B, RAC1, RAC2, RAC3, RACGAP1, RADIL, RAI14, RANBP9, RAPGEF1, RASA1, RBBP6,
RBBP7, RCC2, RERG, RET, RHOA, RHOB, RHOBTB1, RHOBTB2, RHOC, RHOD, RHOF, RHOG, RHOH, RHOJ, RHOQ, RHOT1, RHOT2, RHOU, RHOV, RIT2, RPL10, RPL12, RPL18, RPL18A, RPL21,
RPL23, RPL23A, RPL24, RPL26, RPL27, RPL27A, RPL3, RPL30, RPL31, RPL35A, RPL36, RPL4, RPL7, RPLP2, RPS11, RPS13, RPS14, RPS15A, RPS16, RPS18, RPS20, RPS23, RPS25, RPS26, RPS28,
RPS3, RPS3A, RPS5, RPS8, RPS9, RRAS, RRAS2, RUVBL1, RUVBL2, S100A6, SAFB2, SCIN, SEC16A, SERPINH1, SGK1, SGMS1, SH2D2A, SH2D5, SH3BP5, SH3KBP1, SH3PXD2A, SH3PXD2B, SHC1, SHMT2, SIRPA,
SLA2, SLAIN2, SLC25A13, SLC25A3, SLC25A4, SLC25A5, SLC25A6, SMARCA5, SMPD1, SMU1, SNRPD2, SNX18, SNX9, SORBS1, SOS2, SPECC1, SPECC1L, SPINDOC, SPRY1, SPRY2, SPRY3, SPRY4, SPTA1, SPTAN1, SPTBN1,
SRC, SRP14, SRP9, SRRM1, SRSF10, SSBP1, STAMBP, SVIL, SYK, SYNJ1, SYNPO, TAB1, TAOK2, TEC, TFAP2A, THRAP3, TMOD3, TNFRSF1A, TNIK, TPM1, TPM2, TRAT1, TREM2, TRIM24, TSG101,
TTBK2, TTYH2, TUBA1B, TUBA4A, TUBB, TUBB3, TUBB4B, TUFM, TXK, TYROBP, UACA, UBASH3A, UBASH3B, UBB, UBC, UGCG, UGDH, USP9X, USP9Y, VAV1, VAV2, VAV3, VEGFA, VEGFC, VEGFD,
WASF1, WASF2, WASF3, WASL, WDR1, WDR44, WDR6, WDR77, WIPF1, WIPF2, WIPF3, XRCC6, YES1, YWHAB, YWHAE, YWHAG, YWHAH, YWHAQ, YWHAZ, ZAP70, ZFYVE28, ZMYM2

Gene set: SOS1
son of sevenless homolog 1 (Drosophila). This gene encodes a protein that is a guanine nucleotide exchange factor for RAS proteins, membrane proteins that bind guanine nucleotides and participate in signal transduction pathways. GTP binding activates and GTP hydrolysis inactivates RAS proteins. The product of this gene may regulate RAS proteins by facilitating the exchange of GTP for GDP. Mutations in this gene are associated with gingival fibromatosis 1 and Noonan syndrome type 4. [provided by RefSeq, Jul 2008] (NCBI Entrez Gene Database, 6654)
Link: http://www.ncbi.nlm.nih.gov/gene/6654
